microRNA set: GO0043496 regulation of protein homodimerization activity
Species: Rattus norvegicus
Database: miEAA, miRWalk GO mature

microRNAs (3):
rno-miR-1-3p, rno-miR-15b-5p, rno-miR-16-5p
